# G protein-coupled receptor dimeric complex

Organism: Xenopus tropicalis
Source: Gene Ontology annotations
Aspect: cellular component
Evidence codes: IEA electronic annotation

A protein complex that contains two G protein-coupled receptors.

Genes annotated directly (1):
- gabbr1 (gamma-aminobutyric acid (GABA) B receptor, 1): part of, IEA

Further genes annotated to more specific terms (2):
gabbr2 gpr156

Identifier: GO:0038037
Synonyms: G-protein coupled receptor dimer; G-protein coupled receptor dimeric complex; GPCR dimer
Parent terms: is a G protein-coupled receptor complex
Child terms with annotated genes: G protein-coupled receptor heterodimeric complex (3)
